GO term: positive regulation of extrinsic apoptotic signaling pathway in absence of ligand
Species: Bos taurus
Database: Gene Ontology annotations
Description: Any process that activates or increases the frequency, rate or extent of extrinsic apoptotic signaling pathway in absence of ligand.
Identifier: GO:2001241
Synonyms: positive regulation of extrinsic apoptotic signalling pathway in absence of ligand
Parent terms: is a positive regulation of extrinsic apoptotic signaling pathway; is a regulation of extrinsic apoptotic signaling pathway in absence of ligand
Regulates: positively regulates extrinsic apoptotic signaling pathway in absence of ligand
Aspect: biological process
Evidence codes: IEA electronic annotation; ISS sequence or structural similarity

Genes annotated directly (2):
- INHBA (inhibin subunit beta A): involved in, ISS; IEA
- PPP2R1B (protein phosphatase 2 scaffold subunit Abeta): involved in, IEA
